# sclerosis

Organism: Homo sapiens
Source: Harmonizome dataset Phosphosite Textmining Biological Term Annotations
Set type: biological term
Association: protein-biological term associations by occurrence of biological term in abstracts of publications describing phosphosite on protein
Measurement: association by text-mining

Genes (50):
- MBP (myelin basic protein)
- LAT (linker for activation of T cells)
- NFKBIA (NFKB inhibitor alpha)
- MAPKAPK5 (MAPK activated protein kinase 5)
- STAT3 (signal transducer and activator of transcription 3)
- CAV1 (caveolin 1)
- ACACA (acetyl-CoA carboxylase alpha)
- MAPK3 (mitogen-activated protein kinase 3)
- MTOR (mechanistic target of rapamycin kinase)
- RPS6 (ribosomal protein S6)
- EWSR1 (EWS RNA binding protein 1)
- STAT1 (signal transducer and activator of transcription 1)
- RAF1 (Raf-1 proto-oncogene, serine/threonine kinase)
- TSC2 (TSC complex subunit 2)
- ABL1 (ABL proto-oncogene 1, non-receptor tyrosine kinase)
- AKT1S1 (AKT1 substrate 1)
- RALGAPA2 (Ral GTPase activating protein catalytic subunit alpha 2)
- DPYSL2 (dihydropyrimidinase like 2)
- RET (ret proto-oncogene)
- EIF2S1 (eukaryotic translation initiation factor 2 subunit alpha)
- ZAP70 (zeta chain of T cell receptor associated protein kinase 70)
- JUN (Jun proto-oncogene, AP-1 transcription factor subunit)
- TSC1 (TSC complex subunit 1)
- FLI1 (Fli-1 proto-oncogene, ETS transcription factor)
- MMP14 (matrix metallopeptidase 14)
- SMAD1 (SMAD family member 1)
- CDKN1B (cyclin dependent kinase inhibitor 1B)
- PRKAA1 (protein kinase AMP-activated catalytic subunit alpha 1)
- CD22 (CD22 molecule)
- EIF4EBP1 (eukaryotic translation initiation factor 4E binding protein 1)
- RHEB (Ras homolog, mTORC1 binding)
- IRS2 (insulin receptor substrate 2)
- LCK (LCK proto-oncogene, Src family tyrosine kinase)
- EIF2AK3 (eukaryotic translation initiation factor 2 alpha kinase 3)
- IRS1 (insulin receptor substrate 1)
- BAD (BCL2 associated agonist of cell death)
- MET (MET proto-oncogene, receptor tyrosine kinase)
- RB1 (RB transcriptional corepressor 1)
- SSB (small RNA binding exonuclease protection factor La)
- BRAF (B-Raf proto-oncogene, serine/threonine kinase)
- AKT1 (AKT serine/threonine kinase 1)
- SRC (SRC proto-oncogene, non-receptor tyrosine kinase)
- RPS6KB1 (ribosomal protein S6 kinase B1)
- MAPK1 (mitogen-activated protein kinase 1)
- GRB10 (growth factor receptor bound protein 10)
- SOD1 (superoxide dismutase 1)
- MAPT (microtubule associated protein tau)
- TARDBP (TAR DNA binding protein)
- FLCN (folliculin)
- MAPK14 (mitogen-activated protein kinase 14)
